Relations of Homo sapiens RPS10P7 in curated interaction databases, through Pathway Commons

RPS10P7 interacts with EWSR1 (BioGRID) [PMID 24999758].